Gene list: PMC5253685-ncomms14122-s6.xlsx-2 Fold down-TargetID
Species: Homo sapiens
Database: Enrichr library Rummagene signatures
Study: PMC5253685
Set type: gene sets mined from supplementary tables of open-access papers
Resource: https://rummagene.com/

Labelled down (81):
SEMA4C, ALB, S100PBP, PSRC1, ARHGEF2, HOXA13, SLC38A2, PHF3, SDCCAG8, NSUN7, ABCC5, NDE1, GSE1, ACOT1, CLK3, SNX15, DEPTOR, PMAIP1, GRB7, ARID3B, HEXIM2, SHANK2, SLC25A29, RSRC2, SERTAD3,
CDKN1B, HEY1, PXK, ACOT2, VPS37D, JMY, GRHL2, ZMYND8, EIF5, ATF4, TRIB3, EZH2, EFNA1, RPS29, ANKRD10, ZNF467, OTUD1, MYB, SSR2, NAA16, FAM24A, CRYBB2, FAM24B, TAF8, LARP6,
PHLPP1, ANKRD50, GEM, E2F7, NEDD9, ZCCHC24, HOXA11, RNF144B, NUPR1, JAG1, FOXA2, GUCY1A1, ZNF618, ARHGAP24, ARL4A, ERF, PRIM2, HOXC13, ARID2, PARD3, PHLDA1, PAX6, RGS17, TOB1, N4BP2L2,
PHF21A, HOXA10, BCL6, HOXA9, ABHD4, ID2
